Organism: Homo sapiens
Source: Enrichr library Rummagene signatures
Set type: gene sets mined from supplementary tables of open-access papers
Resource: https://rummagene.com/

Labelled down (18):
RHOA SLC37A4 PPIA MLLT1 TEAD1 NRM NECTIN3 FOXP4 CERS2 PPP2R5B SESTD1 MACF1 TRAM2 PHTF2 KCNA2 SIGIRR SLC39A13 ZDHHC20

Set: PMC5354678-oncotarget-08-10531-s008.xlsx-Chea Down PIK3Ca Altered T test-Unnamed 15
Study: PMC5354678
